# hsa-miR-576-3p

Organism: Homo sapiens
Source: Harmonizome dataset TargetScan Predicted Conserved microRNA Targets
Set type: microRNA
Association: target gene-microRNA associations predicted using conserved miRNA seed sequences
Measurement: association by computational motif search

Genes (196):
ENTPD5, KDM6A, SSX2IP, ADGRB3, ATP2A2, BSN, PSEN1, ISL1, GNB4, NAA11, RACGAP1, SIKE1, PRKAG2, MSANTD2, CALM2, MYT1L, MZT1, AFF4, CHIC1, ELAVL2, EDARADD, LRP5L, CYGB, SRSF2, ZYG11B,
CHTOP, AFF3, ARHGAP15, GRSF1, FAM76B, IGSF3, VTI1A, CXCL13, PDS5A, SLC2A4RG, CCPG1, INO80, CMPK1, PDZD2, LRP11, STON1, SGK1, RBPMS, PEDS1-UBE2V1, P2RY1, UBE2V1, KMT2C, DIPK2B, ESRRG, CREBBP,
CCER1, TSPAN2, GINS2, ANKRD27, SIN3A, SFRP4, NBEAL1, ATG14, MEF2C, XPO5, PIK3CD, C1QL3, SH2B3, ATG16L1, ALG9, MIB1, ITCH, SLC12A6, SOX4, MSI1, NHLH2, UBR4, PARVA, MMRN1, WASF3,
KLHL24, IRS1, TMEM35A, NRDE2, CTTNBP2NL, MIPOL1, TXNL4B, SOX6, SLC25A12, KPNA1, GRIA1, FAR1, MYBL1, TPD52, TP53, CSMD1, FFAR4, KCNAB1, TENT5C, ZBTB46, ASIC2, ID4, SENP1, GRIA2, TRPS1,
ASB7, DLG2, PPP2R5E, HUNK, CNOT2, ADAM19, BACH1, ABHD8, ARB2A, CFAP44, UPF2, HS2ST1, PDIA4, RORA, UTY, OTP, FBXO11, RASSF3, PTGS2, CANX, IL34, IDE, VEGFA, ZBTB18, KYNU,
NUAK1, FCHSD2, TM9SF3, MID1, SMIM17, PPARGC1B, PRSS23, RBM19, FGF2, RAP2B, SRSF1, TFDP2, MNT, PRIMA1, PTPN14, EIF5, ZNF618, AGO1, CDH5, SPRY3, CALML4, ABHD2, SRSF8, CSNK1A1, PAIP2B,
CNNM1, CCDC149, CCND1, HOOK1, TSHZ3, GRAMD4, ZDHHC8, CHST4, MFHAS1, DEDD2, PDCD4, DUSP9, WNT5A, GLIS3, DNAJC18, MNMIP1, S1PR3, IPO7, TMEM108, ACVR1C, DUSP19, TULP1, SLC16A2, KCMF1, C3orf70,
CFAP263, ZMAT3, INO80D, BCAT1, DNAL1, SHB, SYNPO2, PTP4A1, RALGPS2, LARP4, ZNF697, MBNL1, BCL2L15, SLC8A2, MFAP3L, UBXN2B, GRIK3, FBXL7, SLC30A8, CNOT6L, SH3TC2

Link: http://www.targetscan.org/cgi-bin/targetscan/vert_70/targetscan.cgi?mirg=hsa-miR-576-3p
